Organism: Danio rerio
Source: Alliance of Genome Resources curated wild-type expression
Aspect: zebrafish anatomy

Genes expressed here (10):
- atp2b1a (ATPase plasma membrane Ca2+ transporting 1a): (Larval:Day 5, RNA in situ)
- hnrnpaba (heterogeneous nuclear ribonucleoprotein A/Ba): (Larval:Day 5, RNA in situ)
- hspa5 (heat shock protein family A (Hsp70) member 5): (Larval:Day 5, RNA in situ)
- ndrg3b (ndrg family member 3b): (Larval:Day 5, RNA in situ)
- pabpc1b (poly A binding protein, cytoplasmic 1 b): (Larval:Day 5, RNA in situ)
- s100t (S100 calcium binding protein T): (Larval:Day 5, RNA in situ)
- stat3 (signal transducer and activator of transcription 3 (acute-phase response factor)): (Larval:Day 5, RNA in situ)
- tmem184a (transmembrane protein 184a): (Larval:Day 5, RNA in situ)
- vgll4b (vestigial-like family member 4b): (Larval:Day 5, RNA in situ) PMID:29454044
- zfp36l1b (ZFP36 like 1 zinc finger CCCH-type b): (Larval:Day 5, RNA in situ)

Structure: middle lateral line neuromast
Neuromast that is part of the middle lateral line. (Also see Anatomical Atlas entry for lateral line by T. Whitfield.)
Identifier: ZFA:0000939
Synonyms: neuromast middle; neuromasts middle
Parent terms: is a neuromast; part of middle lateral line
